Transcription factor: CHD1 (chromatin-remodeling ATPase CHD1)
Species: Saccharomyces cerevisiae
Database: TFLink, small- and large-scale evidence

Targets (240):
UBA2, TIM10, CDC55, NTC20, KEX1, DUR1, TY2A-DR1, TYW3, TY1A-DR2, VMA13, UTR5, FBP1, CDC14, TY2A-DR3, NOC4, MET17, RGI2, YKU70, TY1B-BL, TY1A-OR, LST8, NRD1, TY4A-H, RSF2, TY1A-LR3,
SLO1, TSR4, PTR3, YAP3, ATP22, ACO2, HTB2, CLB5, NUP120, THI4, TY1A-PR3, TY4A-J, RNP1, TY2B-OR1, CYM1, TIP41, BUD27, SKN1, SEM1, ERV29, NUP192, SSA2, KRE6, SLM5, TY1B-ER1,
PEX1, GLG2, PCL10, NMA1, LAG2, PRE6, TRP3, AAR2, RPS22B, SSP120, TY1A-A, KIP2, SSN8, TY1A-ML2, YOX1, TY1B-MR1, MSS1, RPS8B, AMD2, TY1B-ML1, TY1B-DR5, TY1B-PL, BUD31, DGK1, ARO8,
SBP1, SSM4, BCD1, VMA9, RKM5, UBA1, MSP1, MAD1, RAD7, TY1A-DR3, AAC1, BOP3, GCD6, MCM3, PGM1, PRE1, GIS4, MRPL10, UBX6, TY1A-MR1, GLD1, ASI1, ASN1, PAN1, PMD1,
MUS81, AIM25, YOP1, UTP20, SGO1, FAR3, GRX3, ADE16, CDC42, HTB1, DFR1, RPL21B, SPO19, TY1B-DR4, REC8, STP22, ADO1, HIT1, TY1B-OR, BUD20, VPS8, PFS1, CBK1, AGE1, TY2A-F,
TY1B-DR3, TY1B-ML2, TSC13, GMC1, GDI1, LDB16, CGR1, RPL33A, COQ6, TY2B-F, VPS71, CTR2, SPC2, TY1A-DR5, SES1, TEF4, ATG31, CLB3, TIM13, RPS15, ISC10, YCS4, RPA34, MDM38, SMC5,
CLU1, LYS9, AAT2, CUE5, MNT3, MSH4, TCM62, TUB3, SPT7, IRC14, FSF1, UBP9, NVJ2, COG2, EDS1, CAF40, API2, MSC7, MIM1, ADK1, MRPL3, RSM26, ASI3, PSH1, SMC2,
OST5, AIM36, RML2, TY2A-OR1, SER3, PXA1, VPS75, NOT5, SOP4, TMA10, SPO77, YTM1, MSH1, CIT1, VPS53, BAG7, TY2B-DR1, HHF1, IMD2, MTC7, FCF1, PEX27, TY1A-ML1, TGL2, MFM1,
VMA5, ATP1, SEC7, TY4B-H, RPL7A, DCD1, TRS31, AGX1, HHT1, SEC39, TY1A-PL, GND2, VOA1, ADY4, TY1B-PR3, YUR1, MRPS35, RPL26A, NAT3, ADA2, BNA7, RPS19A, MUD1, MDV1, FMP25,
YKU80, AIM29, TY1A-BL, TY1B-LR3, CRH1, EPL1, IRC16, TY1A-DR4, RRP14, TY2B-DR3, TY1A-ER1, SIS2, EGH1, HAA1, NOP12
